positive regulation of viral transcription
Rattus norvegicus, Gene Ontology annotations

Any process that activates or increases the frequency, rate or extent of viral transcription.

Identifier: GO:0050434
Synonyms: up regulation of viral transcription; up-regulation of viral transcription; upregulation of viral transcription
Parent terms: is a regulation of viral transcription; is a positive regulation of viral process
Regulates: positively regulates viral transcription
Aspect: biological process
Evidence codes: IDA direct assay; IEA electronic annotation; IMP mutant phenotype; ISO sequence orthology

Genes annotated directly (5):
- Dhx9 (DExH-box helicase 9): involved in, IEA; ISO
- Map3k1 (mitogen-activated protein kinase kinase kinase 1): involved in, IDA PMID:11746500
- Mdfic (MyoD family inhibitor domain containing): involved in, IEA; ISO
- Pfn1 (profilin 1): involved in, IMP PMID:12740026
- Rsf1 (remodeling and spacing factor 1): involved in, IEA; ISO
